microRNA set: NKAP
Species: Homo sapiens
Database: miEAA, NPInter mature

microRNAs (3):
hsa-miR-340-5p, hsa-miR-485-3p, hsa-miR-6884-5p
